# GLYR1 (glyoxylate reductase 1 homolog)

Organism: Homo sapiens
Source: TFLink, small- and large-scale evidence

Targets (97):
ABTB2, AFF4, AGBL2, ANKRD61, ANKS3, AOC2, AP4M1, ARHGAP1, ARHGAP9, ARPC3, ATP5F1E, ATP5MK, ATPSCKMT, BAZ2A, BRD9, BSCL2, C1QBP, CCDC97, CDC25A, CHMP5, CHRNA10, CIMIP5, CMC2, COPB1, CPLANE1,
CPS1, CUL4A, DDI2, DDX5, DESI1, DNAAF8, DNAJB2, DPY19L4, DROSHA, EID3, EXOSC6, FERMT3, GGA2, GLYR1, GPX1, GTF2A2, HIF1A, LDHAL6B, MAPK6, MCM8, MRPL36, NFS1, NOP2, NRAS, NUDT21,
NUP88, OCLM, ODR4, OGDH, PABIR3, PACS1, PAK6, PBRM1, PHIP, PLAU, POLH, POMT1, PRKDC, PSMC2, RAD1, RHBDD3, RIT1, ROGDI, RPA1, RSKR, RSRC2, SDHAF2, SETD5, SGSM2, SIX5,
SLC7A6OS, SNRNP200, SRD5A1, ST3GAL3, STRADB, SUMF2, TBK1, TEAD1, TIAM2, TKFC, TMEM127, TOMM5, TOPBP1, TRIP13, TUBA4A, UBA2, UBN1, UBR4, XPO5, XRN1, ZNF408, ZNF500
